Organism: Danio rerio
Source: Alliance of Genome Resources disease annotations
Evidence codes: IEA electronic annotation

Associated genes (7):
- ptgs2b (prostaglandin-endoperoxide synthase 2b): marker via orthology, IEA based on Ptgs2 (Rno)
- agt (angiotensinogen): marker via orthology, IEA based on Agt (Rno)
- agtr2 (angiotensin II receptor, type 2): implicated via orthology, IEA based on Agtr2 (Rno)
- nos2a (nitric oxide synthase 2a, inducible): marker via orthology, IEA based on Nos2 (Rno)
- atf2 (activating transcription factor 2): implicated via orthology, IEA based on Atf2 (Mmu)
- nos2b (nitric oxide synthase 2b, inducible): marker via orthology, IEA based on Nos2 (Rno)
- ptgs2a (prostaglandin-endoperoxide synthase 2a): marker via orthology, IEA based on Ptgs2 (Rno)

Disease: meconium aspiration syndrome
A lung disease that is characterized by a newborn breathing in a mixture of meconium and amniotic fluid into the lungs around the time of delivery.
Identifier: DOID:11049
Synonyms: meconium aspiration; meconium inhalation; neonatal aspiration of meconium
Parent terms: is a syndrome; is a Lung Injury; is a Fetal Diseases; is a Infant, Newborn, Diseases; is a Respiration Disorders
